miR-1197 (seed AGGACAC)
Homo sapiens, TargetScanHuman 8.0

Members: hsa-miR-1197 UAGGACACAUGGUCUACUUCU

Method: default predictions from seed matches in 3' UTRs; a lower score predicts stronger repression

Cumulative weighted context++ score -0.4 or lower (14):
- PDE6C (phosphodiesterase 6C)
- ATP6V0C (ATPase H+ transporting V0 subunit c)
- OPCML (opioid binding protein/cell adhesion molecule like)
- BCL2L11 (BCL2 like 11)
- UPF3B (UPF3B regulator of nonsense mediated mRNA decay)
- ZNF501 (zinc finger protein 501)
- EMC7 (ER membrane protein complex subunit 7)
- MADD (MAP kinase activating death domain)
- ADD3 (adducin 3)
- UTP4 (UTP4 small subunit processome component)
- AK2 (adenylate kinase 2)
- CHCHD4 (coiled-coil-helix-coiled-coil-helix domain containing 4)
- HRK (harakiri, BCL2 interacting protein)
- IRX6 (iroquois homeobox 6)

Score from -0.4 to -0.2 (78):
MOCS2, MAT2A, HS3ST2, FARSB, SRL, LCMT2, XPO4, SPOCK1, METAP1, ZSCAN29, KDM7A, CLSTN1, ZNRF1, POLR3K, FRS2, TENM1, CTDSPL2, AGO1, EXTL1, ZNF436-AS1, KIAA1549L, CHST11, ZC2HC1C, DRGX, SYT2,
TSPAN3, ARID2, NATD1, SESTD1, ASAH2B, BZW1, RP11-20I23.1, PAXBP1, MARS2, MGMT, CREM, HOXC11, FAM216A, HS3ST3B1, CELF1, RNF125, MATCAP1, PLPP3, CHST1, SMAD3, CBX3, COPS2, ARGLU1, MAP3K1, ICE1,
TNRC6A, NUDC, CBL, CYB561D1, TREML2, PPARGC1B, HAO1, SELENOK, CA10, KLK12, ATP1B3, MAP3K9, PRPF38B, UBFD1, BACE2, EIF5, HNRNPAB, CAV3, CCDC88A, UBE2V2, PDE7A, PAX6, CTB-186H2.3, ELL, NMNAT2,
CD84, UBAP1, CMTM4

Score weaker than -0.2, or not scored (163):
ABI2, AC007040.11, AFTPH, ANKRD17, ARFGAP2, ARHGEF39, ARPP19, ASAH2, ATP2B2, BEND3, BTBD7, BTD, BTN2A2, C1RL, CACNA1A, CAMKK2, CAPRIN1, CAVIN1, CAVIN4, CBFA2T2, CCAR2, CCDC9, CHD2, CHD5, CHD7,
CHRM3, CIITA, CKAP5, CREB1, CRTC3, CTA-299D3.8, DAAM2, DBNL, DCX, DDX3X, DNAJC18, DYRK2, ECE1, EGR2, EHF, EIF4E3, EPB41L1, ERCC6L, FBXO32, FCHSD2, FOSL2, FTSJ1, GARRE1, GDI2, GHDC,
GLG1, GRIK3, GRK3, GZF1, HDAC5, HNRNPR, HS2ST1, IPO7, ISL2, ISLR2, KCMF1, KDM5A, KIF18B, KLF13, KLK15, LEPROTL1, LHFPL4, LMOD2, LMX1B, LRP4, LYVE1, LZIC, MAPK10, MAVS, MBD1,
MBNL3, MEF2D, MEX3A, MGAT1, MMAB, MMP16, MTX3, MYO6, NCKAP1, NEMP1, NFIB, NFIX, NLK, NPEPPS, NPFFR1, OAZ2, OTUD7A, PCGF5, PCYOX1, PDE8B, PERM1, PGM3, PHB2, PIK3C2B, PLCXD3,
PLGRKT, PPARGC1A, PPM1M, PPP1R26, PRR12, PTCHD1, PTGR3, PTPN5, QTMAN, RABEP1, RBFOX2, REPS2, RETREG2, SAR1A, SCN2A, SEMA4G, SESN3, SGSM1, SH3PXD2A, SHROOM4, SLC25A25, SLC25A33, SLC25A36, SLC29A1, SLC5A3,
SLC71A1, SLC8A1, SND1, SOCS5, SSH1, SYNRG, SYT7, TADA2A, TBL3, TEF, TIAL1, TIMP3, TLR4, TMCC3, TMEM260, TMEM47, TNIK, TRAF7, TRMO, TUBB1, TUFM, UBE4A, USF3, USP34, USP35,
USP49, VCL, VKORC1L1, VMA21, WNT2B, XKR4, XRCC5, ZBTB10, ZBTB41, ZNF592, ZNF827, ZRANB1, ZSWIM5
